Relations of Homo sapiens TUT4 in curated interaction databases, through Pathway Commons

TUT4 interacts with ACE2 (BioGRID) [PMID 37499664]; AGO2 (BioGRID) [PMID 29395067]; APEX1 (BioGRID) [PMID 28986522]; BAG2 (BioGRID) [PMID 33961781]; CAND1 (IntAct/BioGRID) [PMID 21145461]; CAPN2 (BioGRID) [PMID 33961781]; CBX1 (IntAct) [PMID 21888893]; CCNF (BioGRID) [PMID 36114006]; CELF1 (BioGRID) [PMID 29395067]; CFTR (IntAct) [PMID 36012204]; COPS5 (IntAct/BioGRID) [PMID 21145461]; CPEB4 (BioGRID) [PMID 29395067]; CPSF7 (BioGRID) [PMID 34133714]; CSDE1 (BioGRID) [PMID 29395067]; CSNK2A2 (BioGRID) [PMID 35271311]; CUL1 (IntAct/BioGRID) [PMID 21145461]; CUL2 (IntAct/BioGRID) [PMID 21145461]; CUL3 (BioGRID) [PMID 35563538]; CUL4B (IntAct/BioGRID) [PMID 21145461]; CUL5 (IntAct/BioGRID) [PMID 21145461]; DAZL (BioGRID) [PMID 29395067]; DCAF4 (BioGRID) [PMID 37689310]; DCP1A (BioGRID) [PMID 29395067]; DCUN1D1 (IntAct/BioGRID) [PMID 21145461]; DDX3X (BioGRID) [PMID 29395067].
TUT4 interacts with DDX6 (BioGRID) [PMID 29395067]; DUSP16 (BioGRID) [PMID 33961781]; EGLN3 (BioGRID) [PMID 26972000]; EIF4ENIF1 (BioGRID) [PMID 29395067]; ELAVL1 (BioGRID) [PMID 19322201]; EXD2 (BioGRID) [PMID 32877691]; FAM120A (BioGRID) [PMID 29395067]; FAM120C (BioGRID) [PMID 29395067]; FBL (BioGRID) [PMID 34079125]; FKBP5 (BioGRID) [PMID 35271311]; FUBP3 (BioGRID) [PMID 29395067]; FXR1 (BioGRID) [PMID 29395067]; FXR2 (IntAct/BioGRID) [PMID 21653829, 29395067]; GABARAPL2 (IntAct) [PMID 20562859]; HELZ (BioGRID) [PMID 29395067]; HNRNPCL2 (BioGRID) [PMID 33961781]; HNRNPL (BioGRID) [PMID 28611215]; IGF2BP1 (BioGRID) [PMID 29395067]; IGF2BP2 (BioGRID) [PMID 29395067]; LIN28A (IntAct) [PMID 19703396]; LIN28B (IntAct) [PMID 19703396]; LSM14A (BioGRID) [PMID 29395067]; MEX3B (BioGRID) [PMID 29395067]; MIR143 (BioGRID) [PMID 28431233]; MIR363 (BioGRID) [PMID 25457611].
TUT4 interacts with MIR98 (BioGRID) [PMID 28431233]; MIRLET7A1 (BioGRID) [PMID 25457611, 28431233]; MIRLET7A2 (BioGRID) [PMID 28431233]; MIRLET7C (BioGRID) [PMID 28431233]; MIRLET7D (BioGRID) [PMID 28431233]; MIRLET7F1 (BioGRID) [PMID 28431233]; MIRLET7F2 (BioGRID) [PMID 28431233]; MIRLET7G (BioGRID) [PMID 28431233]; MIRLET7I (BioGRID) [PMID 28431233]; MOV10 (BioGRID) [PMID 29395067]; MYC (IntAct/BioGRID) [PMID 21150319]; OTUD4 (BioGRID) [PMID 29395067]; PHIP (BioGRID) [PMID 31753913]; PLEKHA4 (BioGRID) [PMID 31091453]; PRKN (BioGRID) [PMID 35256949]; PUM1 (BioGRID) [PMID 29395067]; R3HDM2 (BioGRID) [PMID 29395067]; RBM47 (BioGRID) [PMID 29395067]; RBMS1 (BioGRID) [PMID 29395067]; RHOT2 (BioGRID) [PMID 32877691]; RIGI (BioGRID) [PMID 32513696]; SMAP2 (BioGRID) [PMID 29395067]; SPDL1 (BioGRID) [PMID 30258100]; STAU1 (BioGRID) [PMID 36232890]; TIFA (IntAct/BioGRID) [PMID 16643855].
TUT4 interacts with TRIM24 (BioGRID) [PMID 35803934]; TRIM67 (BioGRID) [PMID 36215168]; UBAP2L (BioGRID) [PMID 29395067]; XRN1 (BioGRID) [PMID 29395067]; YBX2 (BioGRID) [PMID 34133714]; YTHDF2 (BioGRID) [PMID 29395067]; YTHDF3 (BioGRID) [PMID 29395067]; ZC3HAV1 (BioGRID) [PMID 29395067]; ZFP36 (BioGRID) [PMID 29395067].